Organism: Homo sapiens
Source: Enrichr library Jensen DISEASES
Set type: genes associated with a disease
Resource: http://diseases.jensenlab.org/

Genes (26):
- AMY1C (amylase alpha 1C)
- ARID3A (AT-rich interaction domain 3A)
- BCAS3 (BCAS3 microtubule associated cell migration factor)
- CARD10 (caspase recruitment domain family member 10)
- CAV1 (caveolin 1)
- CDKN2B (cyclin dependent kinase inhibitor 2B)
- CHEK2 (checkpoint kinase 2)
- COL11A1 (collagen type XI alpha 1 chain)
- COL5A1 (collagen type V alpha 1 chain)
- DCLK1 (doublecortin like kinase 1)
- ELOVL5 (ELOVL fatty acid elongase 5)
- FOXO1 (forkhead box O1)
- GAS7 (growth arrest specific 7)
- LOXL1 (lysyl oxidase like 1)
- MTAP (methylthioadenosine phosphorylase)
- NCKAP5 (NCK associated protein 5)
- PLEKHA7 (pleckstrin homology domain containing A7)
- RERE (arginine-glutamic acid dipeptide repeats)
- SIX1 (SIX homeobox 1)
- SRBD1 (S1 RNA binding domain 1)
- STOML1 (stomatin like 1)
- TBC1D21 (TBC1 domain family member 21)
- TGFBR3 (transforming growth factor beta receptor 3)
- TMCO1 (transmembrane and coiled-coil domains 1)
- TXNRD2 (thioredoxin reductase 2)
- ZFPM2 (zinc finger protein, FOG family member 2)

Set: Glaucoma
